# postsynaptic density assembly

Organism: Macaca mulatta
Source: Gene Ontology annotations
Aspect: biological process
Evidence codes: IBA biological aspect of ancestor; IEA electronic annotation

The aggregation, arrangement and bonding together of a set of components to form a postsynaptic density, a region that lies adjacent to the cytoplasmic face of the postsynaptic membrane at excitatory synapse.

Genes annotated directly (1):
- CSMD2 (CUB and Sushi multiple domains 2): involved in, IBA; IEA

Genes annotated directly: involved in, IEA (4):
C1QL3, RELN, C1QL2, SHANK3

Further genes annotated to more specific terms (5):
NLGN2, NRXN2, NRXN1, NRXN3, ZDHHC12

Identifier: GO:0097107
Synonyms: post synaptic density assembly; post-synaptic density assembly; PSD assembly
Parent terms: is a postsynaptic density organization; is a postsynaptic specialization assembly; part of excitatory synapse assembly
Child terms with annotated genes: gephyrin clustering involved in postsynaptic density assembly (5)
